# hsa-let-7a-5p (part 3 of 4)

Organism: Homo sapiens
Source: DIANA-TarBase v9

Targets supported by HITS-CLIP, PAR-CLIP, continued:
FOXP1, FOXP2, FOXP4, FOXRED1, FRAT2, FREM2, FREM3, FRMD6, FRS2, FRY, FRYL, FSD1L, FSTL5, FTO, FURIN, FUT4, FUT8, FXR1, FYCO1, FYN, FYRD1, FZD1, FZD10, FZD3, FZR1,
G2E3, G3BP1, G3BP2, G6PC3, G6PD, GAA, GAB1, GABRA2, GABRD, GAL3ST1, GALNT10, GALNT12, GALNT5, GANAB, GAPVD1, GAREM1, GAREM2, GART, GAS1, GAS7, GATA2, GATAD2A, GATAD2B, GATB, GBA1,
GCAT, GCC2, GCH1, GCLM, GCNT2, GCOM1, GDAP2, GDPD1, GEMIN8, GEN1, GFER, GFM1, GFM2, GFOD1, GFOD2, GGA1, GGA3, GGPS1, GHITM, GID8, GIGYF1, GIGYF2, GINM1, GINS1, GIPC1,
GJA1, GJB3, GJC1, GK5, GLB1L2, GLCCI1, GLCE, GLE1, GLG1, GLI2, GLI4, GLOD4, GLS, GLUD2, GLUL, GLYR1, GMEB1, GMEB2, GMIP, GNA11, GNAQ, GNB1, GNB5, GNE, GNG12,
GNG4, GNL1, GNPNAT1, GOLGA3, GOLGA5, GOLGA7B, GOLGA8A, GOLGB1, GOLM2, GOLPH3, GOLPH3L, GON4L, GORASP1, GOSR2, GOT1, GPAA1, GPAT4, GPATCH2, GPATCH2L, GPBP1, GPC1, GPCPD1, GPD1L, GPD2, GPHN,
GPN2, GPR108, GPR137, GPR137B, GPR150, GPR156, GPR157, GPR162, GPR17, GPR27, GPR3, GPR83, GPR87, GPRIN3, GPSM2, GPT2, GPX4, GPX7, GRAMD1B, GRAMD2B, GRB2, GREB1, GREB1L, GREM1, GRHL3,
GRIA4, GRIN2B, GRIN2C, GRIN2D, GRK3, GRK4, GRK6, GRN, GRPEL1, GRSF1, GSDME, GSE1, GSS, GSTO2, GTF2A1, GTF2A2, GTF2E1, GTF2H1, GTF2IRD1, GTF3C2, GTF3C3, GTF3C4, GTPBP4, GUCY1A1, GUF1,
GULP1, H2AZ2, H2BC21, H2BC7, H3-5, H3C1, H3C7, H4C11, H6PD, HACD2, HACD3, HADHB, HAPLN1, HARBI1, HARS1, HAUS2, HAX1, HBEGF, HBP1, HCFC2, HCN3, HDAC4, HDAC5, HDAC6, HDGFL3,
HDIP1, HDLBP, HDX, HEATR1, HEATR6, HEBP2, HECA, HECTD4, HECW2, HEG1, HELZ, HELZ2, HERC1, HES1, HEXB, HEY1, HFE, HGSNAT, HHAT, HHEX, HHIPL1, HID1, HINFP, HIP1, HIPK1,
HIPK3, HIVEP2, HJURP, HK1, HK2, HLA-B, HLA-DPA1, HLA-E, HMBOX1, HMCES, HMG20A, HMGB1, HMGCS1, HMGXB4, HMOX2, HNRNPC, HNRNPD, HNRNPDL, HNRNPK, HNRNPL, HNRNPLL, HNRNPM, HNRNPR, HNRNPUL1, HNRNPUL2,
HOOK3, HOXC10, HOXC5, HOXC8, HP1BP3, HR, HROB, HS3ST1, HS3ST3B1, HSCB, HSD17B12, HSF1, HSF2, HSP90AB1, HSPA13, HSPA2, HSPA4L, HSPB7, HSPBP1, HSPD1, HTATIP2, HTR3B, HUS1, HUWE1, HYCC2,
IARS1, IARS2, IBTK, ICAM1, ICAM5, ICE2, ID1, ID4, IDH1, IDI1, IER2, IER5, IER5L, IFFO2, IFI16, IFI44L, IFI6, IFIH1, IFIT2, IFNAR1, IFNAR2, IFRD1, IFRD2, IFT22, IFT46,
IGDCC3, IGDCC4, IGF1, IGF2, IGFBP4, IGFBP5, IGSF21, IGSF3, IGSF8, IGSF9, IK, IKBKB, IKZF2, IKZF3, IKZF5, IL10RB, IL13RA1, IL17RA, IL17RB, IL18BP, IL1RAP, IL21R, IL33R, IL4R, IL6R,
IL6ST, ILF2, ILF3, ILK, ILRUN, IMP4, IMPA1, INHBB, INIP, INO80, INO80D, INPP1, INPP5A, INTS7, INTS8, INTS9, INVS, IP6K1, IP6K2, IPO11, IPO5, IQCE, IQGAP3, IQSEC1, IQSEC2,
IRAK4, IRF2, IRF2BP1, IRF3, IRX5, ISG15, ISOC1, IST1, ISYNA1, ITCH, ITFG2, ITGA5, ITGAV, ITGB2, ITM2C, ITPKB, ITPR1, ITPRIP, ITSN1, ITSN2, JADE1, JADE2, JAG2, JAK1, JAK2,
JMJD6, JPT2, JUND, JUP, KANK1, KANK2, KANSL1, KANSL1L, KANSL2, KANSL3, KAT2B, KAT6A, KAT6B, KAT7, KATNAL1, KBTBD11, KBTBD2, KBTBD4, KBTBD7, KCNH1, KCNH3, KCNH5, KCNK3, KCNK6, KCNN2,
KCNN4, KCNQ2, KCNS1, KCTD12, KCTD13, KCTD17, KCTD20, KCTD21, KCTD3, KCTD7, KDF1, KDM1B, KDM4A, KDM4B, KDM5A, KDM5D, KDM6B, KDM7A, KDSR, KGD4, KHDC4, KHDRBS3, KHNYN, KIAA0040, KIAA0232,
KIAA0319, KIAA0319L, KIAA0513, KIAA0586, KIAA1671, KIAA1958, KIAA2013, KIDINS220, KIF14, KIF15, KIF16B, KIF1B, KIF1C, KIF22, KIF23, KIF24, KIF2A, KIF3A, KIF3B, KIF3C, KIF5A, KIF5C, KL, KLF12, KLF3,
KLF5, KLF6, KLHDC10, KLHDC3, KLHDC7B, KLHDC8B, KLHL11, KLHL12, KLHL17, KLHL18, KLHL20, KLHL21, KLHL24, KLHL29, KLHL3, KLHL36, KLHL5, KLHL7, KLHL9, KLK10, KLK6, KMT2E, KMT5A, KNL1, KNSTRN,
KNTC1, KRAS, KRI1, KRIT1, KRR1, KRT7, KRT8, KRTCAP2, KSR2, KXD1, L1CAM, L3MBTL2, LACTB, LAD1, LAMA1, LAMA3, LAMB2, LAMB3, LAMC2, LAMC3, LAMP1, LAMTOR2, LAMTOR3, LAMTOR5, LARP1,
LARP4B, LASP1, LATS1, LATS2, LCA5L, LCLAT1, LCP1, LDHA, LDLRAD3, LDLRAD4, LENG8, LETM1, LETMD1, LGALS3, LGMN, LHFPL2, LHX2, LHX6, LIFR, LIG1, LIMA1, LIMK2, LIN52, LIN7A, LIN7C,
LIPA, LIX1L, LLGL2, LLPH, LMBR1, LMF2, LMNA, LMO3, LMO4, LMO7, LMX1B, LNPK, LNX1, LOC128125816, LONP1, LONP2, LONRF2, LOXL1, LOXL2, LOXL3, LPAR2, LPCAT1, LPCAT4, LPIN1, LPP,
LRFN1, LRFN3, LRFN4, LRIF1, LRP4, LRP5, LRPAP1, LRRC14, LRRC17, LRRC20, LRRC23, LRRC28, LRRC42, LRRC59, LRRC8A, LRRC8D, LRRC8E, LRRFIP2, LRRN1, LSM11, LSM14A, LSM14B, LSM8, LSR, LTA4H,
LTAP1, LTBP3, LTBP4, LTBR, LTV1, LUC7L, LUC7L2, LUZP1, LXN, LY6G5B, LYPD3, LYPLA2, LYSET, LYSMD1, LYST, LZTS2, M1AP, M6PR, MACIR, MACROH2A1, MAD2L1, MADD, MAF1, MAFG, MAFK,
MAG, MAGT1, MALSU1, MAML2, MAN1B1, MAN2A2, MAN2B1, MAN2B2, MAN2C1, MANBA, MANBAL, MANSC1, MAP2, MAP2K7, MAP3K1, MAP3K13, MAP3K2, MAP3K3, MAP3K5, MAP3K6, MAP4, MAP4K4, MAP7D1, MAPDA, MAPK13,
MAPK1IP1L, MAPK3, MAPK7, MAPK8, MAPK8IP3, MAPK9, MAPKBP1, MAPRE1, MAPRE2, MARCHF3, MARCHF7, MARCHF9, MARF1, MARK4, MARS2, MARVELD1, MARVELD2, MARVELD3, MAST3, MAST4, MAU2, MAVS, MB21D2, MBD1, MBD3,
MBD5, MBLAC2, MBNL1, MBNL2, MBNL3, MBOAT7, MBTPS1, MBTPS2, MCC, MCCC1, MCL1, MCM10, MCMBP, MCUR1, MDFIC, MDGA1, MDH2, MDM4, ME2, MED12, MED12L, MED15, MED16, MED18, MED19,
MED20, MED23, MED24, MED26, MED28, MED29, MED9, MEF2A, MEF2C, MEF2D, MEGF6, MEGF8, MEGF9, MEIS2, MELTF, MEMO1, MEN1, MEPCE, MEST, MET, METAP1, METAP2, METTL16, METTL26, METTL6,
MEX3B, MFAP1, MFAP3L, MFF, MFN2, MFSD11, MFSD12, MFSD6, MFSD8, MGA, MGAT1, MGAT2, MGAT4A, MGAT5, MGAT5B, MGRN1, MICAL1, MICAL3, MID1, MID1IP1, MIDEAS, MIEF1, MIEF2, MIF4GD, MINAR1,
MINDY1, MINPP1, MIOS, MIS18BP1, MITD1, MITF, MKKS, MKLN1, MKRN2, MKX, MLF2, MLH1, MLLT3, MLST8, MMACHC, MMADHC, MMGT1, MMP14, MMP24, MMS19, MOAP1, MOB3A, MOB3B, MOB3C, MOB4,
MOCS2, MON1B, MORC2, MORC4, MOSMO, MOSPD1, MOSPD2, MOXD1, MPC2, MPLKIP, MPP2, MPRIP, MPZL3, MRE11, MRFAP1L1, MROH1, MRPL15, MRPL17, MRPL23, MRPL27, MRPL30, MRPL38, MRPL4, MRPL41, MRPL42,
MRPL51, MRPL9, MRPS10, MRPS14, MRPS18B, MRPS25, MRPS27, MRPS30, MRPS31, MRPS5, MRTFA, MRTFB, MSANTD2, MSANTD4, MSH3, MSH5, MSH6, MSX2, MTA1, MTBP, MTCH1, MTERF3, MTF1, MTHFD1L, MTHFD2,
MTMR11, MTMR12, MTMR3, MTMR4, MTMR9, MTOR, MTR, MTRFR, MTSS2, MTX2, MTX3, MUC1, MUC13, MUC6, MVB12B, MVD, MVK, MXD1, MXI1, MYADM, MYB, MYBL2, MYBPC3, MYD88, MYG1,
MYH10, MYH11, MYH9, MYL12B, MYL9, MYNN, MYO18A, MYO19, MYO1B, MYO1D, MYO9B, MYORG, MYRF, MZT2B, N4BP2, N4BP2L2, N4BP3, NAA10, NAA25, NAA38, NAA60, NAB1, NACC1, NACC2, NAGA,
NAGLU, NALF2, NAMPT, NANOS1, NANP, NAP1L3, NAPA, NAPB, NAPEPLD, NARS2, NAT10, NAV1, NAXE, NBEA, NBN, NBR1, NCAPD3, NCAPG2, NCAPH, NCBP2, NCBP3, NCDN, NCK2, NCKAP5L, NCKIPSD,
NCLN, NCOA1, NCOA3, NCOA4, NCOA5, NCOA6, NCOR1, NCOR2, NCS1, NDC80, NDE1, NDRG1, NDRG3, NDST1, NDST2, NDUFA3, NDUFA7, NDUFB2, NDUFB3, NDUFB7, NDUFB9, NDUFS1, NDUFS5, NDUFS8, NECAP1,
NECAP2, NECTIN2, NECTIN3, NECTIN4, NEDD1, NEDD4L, NEK6, NEK7, NELFB, NES, NETO2, NEURL1, NFASC, NFATC2, NFATC2IP, NFATC3, NFE2L2, NFIA, NFIB, NFIL3, NFKBIB, NFRKB, NFS1, NFX1, NFYA,
NFYB, NFYC, NGF, NGFR, NHLRC3, NHSL1, NIF3L1, NIN, NINJ1, NIPA1, NIPAL3, NIPBL, NIT1, NKAPD1, NKIRAS1, NLE1, NLGN1, NLGN2, NLGN4X, NLN, NLRC5, NLRP1, NLRP2, NME3, NNMT,
NNT, NOAZFP, NOC4L, NOCT, NOD1, NOL11, NOL6, NOL8, NOMO2, NONO, NOP10, NOP2, NOP56, NOTCH1, NOTCH3, NPAS2, NPAT, NPDC1, NPEPL1, NPLOC4, NPNT, NPTN, NR1H2, NR2C1, NR2C2,
NR2E1, NR2F1, NR2F6, NR3C1, NR4A1, NR4A2, NR4A3, NR5A2, NRARP, NRBP1, NRBP2, NREP, NRIP1, NRM, NRP2, NRXN1, NRXN3, NSD2, NSD3, NSF, NSL1, NSMAF, NSMCE1, NSMF, NSUN3,
NT5C2, NT5C3B, NT5DC2, NT5DC3, NTN1, NTPCR, NTRK2, NUB1, NUBP1, NUCB1, NUCB2, NUDCD2, NUDT16L1, NUDT21, NUDT3, NUDT4, NUMA1, NUMB, NUMBL, NUP155, NUP160, NUP35, NUP54, NUP93, NUPR1,
NUSAP1, NUTF2, NXF1, NXPH4, NXT2, NYNRIN, OAS1, OAS3, OAZ1, OAZ2, OBSCN, OBSL1, ODF2, ODR4, OGA, OGDH, OGFR, OLA1, OLFM1, OLIG2, OLR1, OPA1, OPHN1, OPLAH, OPTN,
ORC2, ORC3, ORC5, ORC6, ORMDL1, ORMDL2, OS9, OSBPL3, OSBPL5, OSBPL8, OSBPL9, OSER1, OSMR, OST4, OSTM1, OTUB1, OTUB2, OTUD1, OTUD7B, OTULIN, OTULINL, OTX1, OXSM, P2RX4, P2RX5,
P2RY2, P3H2, P3H4, P4HB, P4HTM, PA2G4, PAAF1, PABPC3, PABPN1, PACS2, PACSIN2, PAFAH2, PAK1, PAK1IP1, PAK2, PAK4, PALLD, PALM3, PALS1, PALS2, PAM, PAN2, PAN3, PANK2, PANX1,
PANX2, PAPOLG, PAQR7, PAQR8, PARM1, PARP12, PARP6, PARP8, PARP9, PARPBP, PARS2, PARVB, PATZ1, PAX2, PAX9, PAXIP1, PAXX, PBRM1, PBX1, PCBP2, PCBP3, PCDH18, PCDH7, PCDHA4, PCDHB15,
PCDHGA10, PCDHGA12, PCDHGC3, PCGF1, PCGF2, PCGF3, PCGF5, PCLO, PCM1, PCNX2, PCOLCE, PCSK7, PCYOX1, PDCD10, PDCD11, PDCD4, PDE3A, PDE4A, PDE4B, PDE5A, PDGFA, PDGFB, PDGFRA, PDHX, PDIA4,
PDIA6, PDK1, PDK2, PDK4, PDLIM1, PDPR, PDXK, PEA15, PEAK1, PEDS1, PEF1, PELI1, PELO, PEMT, PEPD, PER1, PERP, PES1, PET100, PEX1, PEX13, PEX19, PEX26, PEX5, PEX6,
PFAS, PFDN1, PFKFB2, PFKFB4, PFKL, PFKM, PGAM5, PGAP2, PGAP4, PGD, PGK1, PGM2L1, PGP, PGPEP1, PHACTR4, PHC2, PHF10, PHF12, PHF13, PHF14, PHF20L1, PHF21A, PHF23, PHF8, PHGDH,
PHKA2, PHKG2, PHLDA3, PHLDB1, PHLDB2, PHLPP1, PHLPP2, PHRF1, PHTF2, PHYKPL, PI15, PI4K2A, PI4K2B, PI4KB, PIAS2, PICK1, PIGA, PIGB, PIGBOS1, PIGK, PIGN, PIGO, PIGS, PIGT, PIGW,
PIK3C2B, PIK3C3, PIK3CA, PIK3CB, PIK3IP1, PIK3R1, PIK3R2, PIKFYVE, PIM2, PIN1, PIP4K2B, PIP5K1A, PIP5K1B, PITPNC1, PITPNM2, PITPNM3, PITRM1, PITX1, PJA2, PKDCC, PKIA, PKM, PKN2, PKP3, PKP4,
PLA2G15, PLA2G4A, PLA2G6, PLAA, PLBD2, PLCB1, PLCB2, PLCB3, PLCD3, PLCG1, PLCXD1, PLD1, PLD2, PLD3, PLD6, PLEKHA1, PLEKHA2, PLEKHA6, PLEKHA8, PLEKHF2, PLEKHG3, PLEKHG4, PLEKHG5, PLEKHG6, PLEKHH3,
PLEKHM1, PLEKHM3, PLEKHO1, PLIN3, PLOD1, PLOD2, PLOD3, PLPP1, PLPP5, PLPPR2, PLS1, PLSCR3, PLSCR4, PLXNA1, PLXNB2, PMEPA1, PNISR, PNMA8A, PNP, POC1B-GALNT4, POC5, PODXL2, POFUT1, POFUT3, POGK,
POGLUT3, POLA2, POLD1, POLD2, POLE2, POLE3, POLH, POLQ, POLR1A, POLR1C, POLR1G, POLR2C, POLR2E, POLR3D, POLR3G, POLR3H, POM121, POM121C, POMGNT1, POMGNT2, POMT1, POP1, POP5, POPDC1, POSTN,
PPARD, PPARG, PPARGC1B, PPFIA3, PPIL1, PPIL2, PPIP5K1, PPM1A, PPM1K, PPP1CB, PPP1R10, PPP1R11, PPP1R12B, PPP1R13B, PPP1R13L, PPP1R15B, PPP1R18, PPP1R21, PPP1R37, PPP1R3B, PPP1R7, PPP1R8, PPP1R9A, PPP1R9B, PPP2CB,
PPP2R1A, PPP2R2C, PPP2R3A, PPP2R5D, PPP2R5E, PPP5C, PPP6R1, PPT2, PRAG1, PRC1, PRDM16, PRDM2, PRDX6, PREPL, PRICKLE3, PRKAB2, PRKACA, PRKACB, PRKAG1, PRKAR2A, PRKCD, PRKCSH, PRKCZ, PRKD2, PRKD3,
PRKRA, PRMT1, PRMT2IP, PRNP, PROM2, PRP4K, PRPF19, PRPF3, PRPF31, PRPF38A, PRPF39, PRPF4, PRPS1, PRPSAP2, PRR11, PRR12, PRR13, PRR14L, PRR3, PRR36, PRR7, PRRC1, PRRG1, PRRG4, PRSS3,
PRUNE2, PSD4, PSEN1, PSEN2, PSIP1, PSKH1, PSMB5, PSMC2, PSMC3, PSMC4, PSMD1, PSMD10, PSMD14, PSMD3, PSMD6, PSMD9, PSME3, PSMG3, PSRC1, PTBP2, PTCD3, PTCHD1, PTDSS1, PTGES, PTGFRN,
PTGR2, PTGS2, PTK2, PTP4A2, PTPA, PTPN14, PTPN18, PTPN23, PTPN3, PTPN4, PTPN9, PTPRA, PTPRB, PTPRF, PTPRU, PTRHD1, PTTG1, PUM1, PUM2, PVR, PWP2, PXMP4, PYGL, PYGO1, QPCTL,
QSOX1, QSOX2, R3HDM1, R3HDM2, R3HDM4, RAB11FIP2, RAB11FIP3, RAB11FIP4, RAB14, RAB18, RAB22A, RAB29, RAB2B, RAB30, RAB31, RAB39A, RAB3A, RAB3B, RAB3IP, RAB40B, RAB40C, RAB5B, RAB5IF, RAB7A, RAB8A,
RABAC1, RABGAP1L, RABGEF1, RABGGTA, RABIF, RABL3, RABL6, RAC3, RACGAP1, RACK1, RAD1, RAD18, RAD21, RAD50, RAD54B, RAD54L2, RAE1, RAF1, RAI1, RAI14, RALB, RALGAPB, RALGDS, RALGPS2, RALY,
RAMP1, RANBP1, RANBP3, RANBP6, RANGAP1, RAP1GAP, RAP1GDS1, RAP2B, RAPGEF5, RAPGEF6, RAPGEFL1, RAPH1, RARA, RASD1, RASGEF1A, RASGRF2, RASGRP1, RASGRP2, RASIP1, RASSF1, RASSF3, RASSF5, RAVER1, RB1CC1, RBAK,
RBBP5, RBBP6, RBM10, RBM12, RBM14, RBM15B, RBM19, RBM20, RBM22, RBM23, RBM24, RBM25, RBM26, RBM28, RBM3, RBM38, RBM4, RBM47, RBM4B, RBM5, RBM8A, RBPJ, RBX1, RC3H1, RC3H2,
RCAN3, RCC1, RCL1, RCN2, RDH11, RDH14, RDX, RECQL4, REEP4, RELA, RELCH, REPS1, RER1, RESF1, RET, RETREG2, REXO2, RFC5, RFFL, RFLNB, RFTN1, RFWD3, RFX5, RGL1, RGMA,
RGMB, RGP1, RGS3, RHBDF2, RHNO1, RHOA, RHOBTB1, RHOBTB2, RHOC, RHOD, RHOG, RHOT1, RHOT2, RHOU, RHPN2, RIC8A, RIC8B, RICTOR, RIF1, RIMKLA, RIMS3, RIPK2, RIPK4, RLF, RLIM,
RMDN1, RMDN3, RNASEH2A, RND1, RNF111, RNF121, RNF122, RNF126, RNF13, RNF138, RNF139, RNF141, RNF167, RNF168, RNF169, RNF19A, RNF214, RNF216, RNF220, RNF24, RNF31, RNF34, RNF4, RNF40, RNF41,
RNF5, RNFT2, RNH1, RNPEP, RO60, ROBO1, ROS1, RPA1, RPA3, RPAP1, RPAP2, RPAP3, RPF1, RPF2, RPIA, RPL35A, RPL4, RPN1, RPP14, RPP25L, RPP30, RPRD1A, RPS19, RPS20, RPS28,
RPS29, RPS6KA4, RPS6KA5, RPS6KC1, RPS8, RPTOR, RPUSD1, RPUSD2, RPUSD4, RRAGC, RRAGD, RRBP1, RRN3, RRP12, RRP15, RRP36, RRP7A, RSBN1, RSL1D1, RSPH3, RSRC2, RSU1, RTCA, RTCB, RTKN,
RTKN2, RTL10, RTL8C, RTN4IP1, RTN4RL1, RTN4RL2, RTTN, RUBCN, RUFY2, RUNDC1, RUNX3, RUSC2, RWDD4, S100A16, S100A2, S1PR2, SACK1B, SACK1H, SACM1L, SACS, SAE1, SALL2, SALL3, SALL4, SAMD10,
SAMD9, SARS1, SART1, SART3, SBDS, SBNO1, SBNO2, SC5D, SCAF1, SCAF11, SCAF8, SCAI, SCAMP1, SCAMP4, SCAP, SCAPER, SCARA3, SCMH1, SCML2, SCN2A, SCNM1, SCNN1A, SCO1, SCRN1, SCYL2,
SCYL3, SDC3, SDCBP, SDCCAG8, SDHAF2, SDK1, SEC14L1, SEC16A, SEC23A, SEC23B, SEC24D, SEC31A, SEC61A2, SEC63, SEH1L, SEL1L, SELENBP1, SELENOF, SELENOK, SELENOP, SEMA3C, SEMA4G, SEMA5A, SEMA6B, SENP1,
SENP2, SENP3, SENP5, SEPHS1, SEPHS2, SEPTIN11, SEPTIN2, SEPTIN3, SEPTIN8, SERAC1, SERINC2, SERP1, SERPINH1, SERTAD1, SESN3, SESTD1, SEZ6L2, SF3A1, SF3B2, SF3B5, SFN, SFT2D3, SFXN1, SGK1, SGK3,
SGMS1, SGMS2, SGO1, SGO2, SGSM2, SGSM3, SGTA, SH2B1, SH2B3, SH2D4A, SH3BGRL2, SH3BP2, SH3BP4, SH3PXD2A, SH3RF1, SH3RF2, SH3RF3, SH3TC1, SHANK1, SHANK2, SHANK3, SHB, SHC1, SHCBP1, SHISA5,
SHISA7, SHLD3, SHOX2, SHPK, SHTN1, SIAH1, SIAH2, SIDT2, SIK2, SIK3, SIL1, SIM2, SIMC1, SIN3A, SINHCAF, SIPA1L1, SIPA1L3, SIRPA, SIRT2, SIRT5, SKA1, SKA3, SKAP2, SKIC2, SKIDA1,
SKP1, SLBP, SLC10A3, SLC11A2, SLC12A4, SLC12A5, SLC12A7, SLC15A4, SLC16A1, SLC16A10, SLC16A4, SLC16A6, SLC16A7, SLC16A9, SLC17A5, SLC19A1, SLC22A3, SLC22A4, SLC23A2, SLC25A11, SLC25A22, SLC25A23, SLC25A25, SLC25A28, SLC25A3,
SLC25A36, SLC25A37, SLC25A38, SLC25A39, SLC25A4, SLC25A40, SLC25A44, SLC25A46, SLC25A5, SLC26A11, SLC26A2, SLC26A6, SLC27A3, SLC27A4, SLC29A2, SLC29A4, SLC2A3, SLC30A1, SLC30A3, SLC30A9, SLC31A1, SLC33A1, SLC35A2, SLC35A5, SLC35B1,
SLC35B2, SLC35C1, SLC35E1, SLC35E2B, SLC35E3, SLC35F2, SLC35H1, SLC38A1, SLC38A12, SLC38A5, SLC38A7, SLC39A1, SLC39A10, SLC39A13, SLC39A14, SLC39A3, SLC39A4, SLC39A6, SLC39A9, SLC41A1, SLC41A2, SLC43A1, SLC43A2, SLC43A3, SLC44A2,
SLC44A4, SLC45A3, SLC45A4, SLC46A1, SLC4A2, SLC4A3, SLC50A1, SLC52A3, SLC5A6, SLC66A1, SLC68A1, SLC6A11, SLC6A17, SLC6A3, SLC6A6, SLC6A9, SLC7A1, SLC7A2, SLC7A6, SLC9A1, SLC9A6, SLC9A7, SLC9A8, SLCO2A1, SLCO4A1,
SLCO5A1, SLF1, SLF2, SLFN5, SLITRK5, SLU7, SLX1B, SLX4, SLX4IP, SMAD2, SMAD4, SMAD5, SMAGP, SMAP1, SMAP2, SMARCA2, SMARCAD1, SMARCE1, SMC4, SMCO4, SMG6, SMG7, SMG9, SMIM3, SMO,
SMPD1, SMPDL3A, SMYD4, SMYD5, SNAI2, SNAP29, SNAPC1, SNAPC4, SNCG, SNF8, SNIP1, SNN, SNPH, SNRNP200, SNRNP27, SNRNP40, SNRNP48, SNRNP70, SNRPB, SNRPD1, SNRPD2, SNTB1, SNX11, SNX12, SNX13,
SNX14, SNX15, SNX18, SNX19, SNX25, SNX30, SNX4, SOBP, SOCS2, SOCS5, SOCS6, SORBS1, SORD, SORL1, SORT1, SOS1, SOS2, SOX5, SPAG1, SPAG5, SPAG9, SPATA13, SPATA2, SPATA6, SPATS2L,
SPDEF, SPDL1, SPECC1, SPECC1L, SPEG, SPG21, SPHK2, SPIN4, SPIRE1, SPOCK2, SPON2, SPOPL, SPPL2A, SPPL3, SPR, SPRED2, SPRED3, SPRING1, SPRY2, SPRY4, SPRYD7, SPTAN1, SPTBN1, SPTBN2, SPTLC1,
SPTSSA, SPTSSB, SQLE, SRC, SRCAP, SRCIN1, SRD5A1, SREBF1, SREBF2, SREK1, SREK1IP1, SRGAP2, SRGN, SRI, SRPK2, SRPRB, SRRD, SRRM1, SRRT, SRSF10, SSBP3, SSR2, ST3GAL1, ST3GAL2, ST3GAL6,
ST7, STAMBP, STARD10, STARD13, STARD3, STARD3NL, STARD4, STARD8, STARD9, STAT1, STAT3, STAT6, STC1, STEAP2, STEAP3, STEAP4, STIL, STIM1, STING1, STK11IP, STK16, STK3, STK35, STK38, STK40,
STMN1, STON2, STOX2, STRBP, STRIP2, STRN4, STS, STT3A, STX17, STX1A, STX6, STX7, STXBP4, STXBP5, STYK1, STYX, STYXL1, SUB1, SUCLG2, SUCO, SUFU, SUGP2, SUGT1, SULF2, SUMF2,
SUN2, SUPT20H, SUPT4H1, SUPT5H, SUPT6H, SUPT7L, SURF1, SUSD6, SUV39H1, SUV39H2, SVIL, SYAP1, SYDE1, SYF2, SYMPK, SYNCRIP, SYNE2, SYNGAP1, SYNJ1, SYNJ2, SYNJ2BP, SYNM, SYNPO, SYT1, SYT17,
SZT2, TAB3, TACC1, TACC3, TACSTD2, TADA2B, TAF10, TAF11, TAF15, TAF1B, TAF1C, TAF2, TAF3, TAF4B, TAF9B, TAGLN2, TANC1, TANC2, TANGO6, TANK, TAOK2, TAOK3, TAP1, TARBP1, TARBP2,
TARDBP, TARS1, TARS2, TASOR, TAX1BP3, TBC1D1, TBC1D13, TBC1D14, TBC1D15, TBC1D16, TBC1D17, TBC1D2, TBC1D20, TBC1D22B, TBC1D24, TBC1D4, TBC1D7, TBC1D9, TBC1D9B, TBCB, TBCCD1, TBCEL, TBCK, TBL1X, TBL1XR1,
TBR1, TCAF1, TCAIM, TCF20, TCF25, TCF4, TCF7L2, TCFL5, TCIRG1, TCP11L2, TCTN3, TDP1, TEAD1, TEAD2, TEAD3, TECPR2, TENM2, TENM3, TENT2, TENT4B, TENT5C, TEP1, TEPSIN, TESK1, TET1,
TET2, TEX10, TEX2, TFAM, TFAP2A, TFDP2, TFE3, TFG, TFIP11, TFPI, TFRC, TGFB2, TGFB3, TGFBI, TGFBR2, TGFBR3, TGFBRAP1, TGIF1, TGM1, TGOLN2, TGS1, THADA, THAP12, THAP4, THBD,
THBS3, THEM6, THG1L, THOC2, THOC5, THRA, THRAP3, THSD1, THUMPD1, THUMPD3, TIAM1, TIGAR, TIMELESS, TIMM10B, TIMM17A, TIMM22, TIMM8A, TIMP1, TIMP3, TINAGL1, TIPARP, TJAP1, TJP3, TLCD1, TLCD3B,
TLCD4, TLE3, TLE4, TLK2, TLL1, TLL2, TLN1, TM4SF1, TM7SF2, TM7SF3, TM9SF3, TMBIM4, TMCC1, TMED2, TMED7, TMEFF1, TMEFF2, TMEM101, TMEM102, TMEM106A, TMEM116, TMEM121B, TMEM126A, TMEM131L, TMEM132A,
TMEM145, TMEM147, TMEM151A, TMEM154, TMEM161B, TMEM165, TMEM168, TMEM170B, TMEM181, TMEM184A, TMEM184B, TMEM185B, TMEM192, TMEM200A, TMEM203, TMEM208, TMEM237, TMEM248, TMEM25, TMEM259, TMEM268, TMEM39A, TMEM41B, TMEM50A, TMEM60,
TMEM63A, TMEM63B, TMEM64, TMEM68, TMEM69, TMEM8B, TMEM97, TMEM9B, TMLHE, TMOD3, TMPO, TMPPE, TMPRSS3, TMT1A, TMTC1, TMTC3, TMTC4, TMUB2, TMX1, TNFAIP1, TNFAIP3, TNFAIP8, TNFRSF10A, TNFRSF11A, TNFRSF21,
TNIK, TNIP1, TNRC6B, TNRC6C, TNS1, TNS3, TNXB, TOGARAM1, TOLLIP, TOP3A, TOPBP1, TOPORS, TOR1AIP1, TOR1AIP2, TOX2, TP53BP1, TP53BP2, TP53I3, TP53INP1, TPBG, TPCN1, TPM4, TPPP, TPRA1, TPST2,
TRABD, TRAF7, TRAFD1, TRAK1, TRAK2, TRANK1, TRAPPC10, TRAPPC12, TRAPPC14, TRAPPC8, TRAPPC9, TRERF1, TRIB2, TRIB3, TRIM11, TRIM2, TRIM24, TRIM25, TRIM26, TRIM27, TRIM3, TRIM32, TRIM33, TRIM41, TRIM47,
TRIM62, TRIM68, TRIM9, TRIP10, TRIP12, TRIP6, TRMO, TRMT1, TRMT10A, TRMT10C, TRMT1L, TRMT2A, TRPM4, TRPS1, TRPV2, TSC1, TSC22D1, TSC22D3, TSG101, TSKU, TSLIG2, TSLIG3A, TSLIG3B, TSPAN1, TSPAN14,
TSPYL1, TSPYL4, TSPYL5, TST, TTC3, TTC39C, TTC9, TTC9C, TTF2, TTLL12, TTLL5, TTN, TTPAL, TTYH2, TUBA4A, TUBA8, TUBB, TUBB2A, TUBB4A, TUBB6, TUBG2, TUBGCP2, TUBGCP4, TUBGCP6, TUFT1,
TUT4, TWNK, TWSG1, TXN2, TXNDC12, TXNL1, TYK2, U2AF1, U2AF1L4, U2AF2, UBA1, UBA2, UBA52, UBA6, UBALD2, UBAP2L, UBE2C, UBE2D3, UBE2E1, UBE2E2, UBE2G1, UBE2G2, UBE2H, UBE2L6, UBE2Q1,
UBE3A, UBE4A, UBL3, UBLCP1, UBN1, UBOX5, UBQLN4, UBR1, UBR2, UBR7, UBTD2, UBTF, UBXN6, UBXN7, UBXN8, UCHL3, UCHL5, UCK1, UCKL1, UGP2, UGT8, UHRF1, UHRF2, UMPS, UNC119,
UNC119B, UNC13A, UNC13B, UNC45A, UNC5B, UNC93B1, UNK, UNKL, UPF2, UQCC1, UQCR10, UQCR11, UQCRC1, UQCRC2, UQCRQ, URM1, UROS, USF2, USF3, USP1, USP13, USP20, USP21, USP30, USP31,
USP33, USP37, USP38, USP4, USP44, USP54, USP6, USP6NL, USP9X, UTP11, UTP20, UTP23, UVSSA, VAMP2, VANGL2, VAPA, VAPB, VARS1, VASH2, VAV2, VCAN, VDAC1, VDAC2, VDAC3, VEGFA,
VEGFC, VGF, VIPAS39, VMA12, VMP1, VPS11, VPS13A, VPS13B, VPS26A, VPS28, VPS29, VPS33A, VPS37A, VPS37B, VPS53, VPS54, VPS72, VPS8, VPS9D1, VSIG10L, VTI1B, VWA1, VWA8, WAC, WAPL,
WARS1, WARS2, WASF1, WASF2, WASHC4, WASHC5, WBP1, WDCP, WDFY1, WDFY2, WDFY3, WDHD1, WDR31, WDR33, WDR35, WDR36, WDR44, WDR45, WDR47, WDR7, WDR73, WDR74, WDR76, WDR81, WDR83OS,
WDR91, WDTC1, WFS1, WHAMM, WIPF1, WIPF2, WNK2, WNT3, WNT9A, WRAP53, WTIP, WWP1, WWP2, WWTR1, XAB2, XBP1, XIAP, XKR8, XPNPEP1, XPO1, XPOT, XRCC2, XRCC5, XYLT2, YBX2,
YIPF4, YIPF5, YIPF6, YJU2, YKT6, YME1L1, YPEL2, YPEL5, YTHDC2, YTHDF2, YWHAB, YWHAZ, YY1AP1, ZBED3, ZBED4, ZBED8L, ZBTB14, ZBTB16, ZBTB18, ZBTB2, ZBTB20, ZBTB21, ZBTB22, ZBTB25, ZBTB26,
ZBTB33, ZBTB34, ZBTB4, ZBTB40, ZBTB43, ZBTB44, ZBTB5, ZBTB6, ZBTB7A, ZBTB7B, ZC3H11B, ZC3H12A, ZC3H12C, ZC3H13, ZC3H14, ZC3H18, ZC3H4, ZC3H6, ZC3H7B, ZC3H8, ZC4H2, ZCCHC14, ZCCHC17, ZCCHC2, ZCCHC24,
ZDHHC16, ZDHHC20, ZDHHC23, ZDHHC3, ZDHHC4, ZDHHC5, ZEB2, ZER1, ZFAND5, ZFAT, ZFHX2, ZFHX3, ZFP2, ZFP37, ZFP64, ZFP82, ZFYVE21, ZFYVE28, ZFYVE9, ZHX1, ZHX3, ZIC5, ZKSCAN1, ZMAT2, ZMAT5,
ZMIZ1, ZMIZ2, ZMPSTE24, ZMYM2, ZMYM3, ZMYM4, ZMYM6, ZMYND8, ZNF100, ZNF106, ZNF12, ZNF121, ZNF143, ZNF148, ZNF160, ZNF17, ZNF184, ZNF185, ZNF200, ZNF205, ZNF213, ZNF219, ZNF22, ZNF224, ZNF230,
ZNF234, ZNF24, ZNF250, ZNF251, ZNF254, ZNF257, ZNF263, ZNF280B, ZNF283, ZNF284, ZNF287, ZNF3, ZNF316, ZNF317, ZNF318, ZNF319, ZNF334, ZNF335, ZNF33A, ZNF341, ZNF343, ZNF35, ZNF358, ZNF362, ZNF382,
ZNF384, ZNF385A, ZNF407, ZNF408, ZNF410, ZNF416, ZNF419, ZNF420, ZNF43, ZNF433, ZNF445, ZNF451, ZNF462, ZNF468, ZNF469, ZNF484, ZNF496, ZNF503, ZNF512, ZNF512B, ZNF516, ZNF518B, ZNF530, ZNF543, ZNF546,
ZNF550, ZNF557, ZNF558, ZNF562, ZNF579, ZNF585A, ZNF585B, ZNF587B, ZNF592, ZNF598, ZNF606, ZNF609, ZNF618, ZNF623, ZNF624, ZNF625, ZNF655, ZNF669, ZNF687, ZNF699, ZNF704, ZNF708, ZNF710, ZNF721, ZNF724,
ZNF738, ZNF740, ZNF746, ZNF765, ZNF766, ZNF768, ZNF776, ZNF792, ZNF804A, ZNF823, ZNF845, ZNF85, ZNF862, ZNF865, ZNF875, ZNF891, ZNF99, ZNFX1, ZNRD2, ZNRF1, ZNRF3, ZPR1, ZRANB2, ZSCAN20, ZSCAN22,
ZSCAN25, ZSCAN26, ZSCAN29, ZSCAN32, ZSCAN9, ZSWIM1, ZSWIM3, ZSWIM4, ZSWIM6, ZSWIM8, ZXDB, ZYG11B, ZZZ3

Targets supported by HITS-CLIP, PAR-CLIP, Western Blot (1):
CDK4

Targets supported by HITS-CLIP, PAR-CLIP, Western Blot, qCLASH, qPCR (1):
FOS

Targets supported by HITS-CLIP, PAR-CLIP, qCLASH (1510):
TTC28, RBPMS, FASN, RXRB, TNFRSF1A, USP28, MAZ, PSMB7, NPC1, YARS1, RASSF7, ARIH1, FLNA, ATG9A, OGT, ATP6V1G1, SOCS3, DVL1, ZXDC, PLP2, LAPTM4A, IRS2, LRBA, MGME1, UCK2,
ABL2, CCDC88A, HNRNPA0, NDFIP2, GRHL2, MDN1, NUP210, MED14, NOL9, EIF4EBP2, SLC7A5, ORAI3, MIA3, ANKRD40, ADM, USP12, RPS24, GTF3C1, RIOK3, ZFAND3, AGO3, CDC25B, MAGI3, ATP1A1, EDIL3,
MAST2, FHIP2A, TGFBR1, MYPOP, KDM2B, ABR, PSMD12, ONECUT3, NDUFA9, ARL4D, NSD1, MED25, DDX3Y, VEZF1, NARS1, ARPC3, WDR62, AGBL5, RAB36, UBE2M, MMD, FXN, DDX5, TTLL11, COPA,
MTHFD1, PTBP3, IRGQ, PELP1, FBXW2, SLC25A6, EIF1AD, SMIM13, TSPYL2, PSMD2, ZNF608, BTF3, TOX4, PECR, LYPLA1, SETD2, ESYT1, AKR1B1, TTC17, CAPN7, PPP1CC, ESRP1, BCL2L11, ATP6V0D1, PTPRM,
C11orf68, AHSA1, TAF6, SRPK1, HAPSTR1, ZBTB10, ATXN7L1, RPS6, CEP20, RPS6KB1, CDK12, CELSR2, WIZ, AAK1, USP19, PPP3CA, H4C3, ZBTB24, COLGALT1, GOLGA2, PIGU, FADD, TMED10, MCM4, KDELR1,
EPRS1, CDCA2, PPFIA1, INTS6, PPRC1, BRAF, PRAF2, IGF2R, CERS6, TMEM178B, WASL, ZNF107, PIP4K2A, TMCO6, CAV1, CNNM2, SESN1, LRP11, DAPK1, EREG, STX5, SLC4A7, IER3, RANBP2, RUSC1,
MKI67, PATL1, SYNE1, TOP1, ATP5PB, EIF2AK4, EHMT1, DDHD1, NEK9, PIGP, DHX32, PPP1R2, RASA1, LRP6, TPT1, MFHAS1, SSH2, SEMA7A, SEMA4F, GID4, FUCA1, MYO10, YIF1B, QARS1, C6orf132,
OTUD6B, TM9SF4, FGF2, STAM2, CDIN1, DOCK4, ARPC2, ZBTB41, MALT1, JOSD1, DNAJC8, ZBTB37, FAM32A, BICC1, DSEL, EIF4E2, ACOT7, SERINC3, EIF3A, DCAF5, PPP1R15A, ANKRD33B, FTSJ3, WWC1, NR1D1,
GARS1, CRTC1, SLC75A1, SLC44A1, NFKB2, PON2, SLC49A4, PIP4K2C, ZNF138, GBA2, PCNX3, TNFSF9, CBX6, ATM, MLXIP, MMP15, KMT2C, MAK16, YBX3, LRCH4, ZKSCAN8, STX12, USP22, TUBA1B, KHSRP,
WNK4, SND1, MARK2, ERF, LRWD1, LRRK1, AMOTL2, MYO5A, DPYSL2, IPO8, MARCHF5, LNPEP, WDR45B, ALG3, STIMATE, TOMM70, PHLDA1, QKI, FSTL1, DMXL1, MDH1, HSPA8, MAP4K5, LAPTM4B, SPINDOC,
UBR4, PAPPA, IPO7, BIRC6, STK4, NPHP3, PTPN12, MAP2K4, KIRREL1, TTYH3, ROGDI, KLF2, ZNF480, PKD1, SFT2D2, SMAD6, ATAD5, ARHGEF11, KLF8, CCT2, NAV2, BRD10, RNF11, TOP2B, DST,
COPG1, EFNB1, KIF20A, MT-CO2, CDC42BPA, SHKBP1, RPL14, PRPF6, VAT1, ETF1, IQGAP1, IDE, SLC4A1AP, LAMB1, RETREG3, INTS6L, IER3IP1, NLK, PRDX5, GTF2F1, SOX12, NUFIP2, CYB5R1, LPCAT3, ARPP19,
HGS, ST14, KIFBP, ARHGEF40, NUP214, PHB2, TMX2, ARL8A, OCRL, MLEC, MTCL2, EFHD2, INTS1, PRKAA1, ASAH1, BCAP29, SMARCD2, SNX5, ATP6V0A2, NF1, PNN, XPO5, ADAP1, AP3D1, LPGAT1,
SYPL1, FUBP1, CYTH3, NUP188, VCP, MICALL1, PRTG, EMC4, SCYL1, NFIX, PACS1, EFNB2, PLXNA3, USP47, PRKCI, PYGO2, NET1, XPR1, ARID2, MRPS7, PRKDC, ARHGAP5, MAN2A1, IRF2BP2, BAP1,
VMA21, UHMK1, TRIO, SNX6, PDSS1, PMPCA, ABCC2, TM9SF2, ONECUT2, ATRX, ACACA, GOLGA4, NRDC, BRPF1, SERPINE1, MACF1, ACER2, TBKBP1, ABCC3, KPNA4, EGFR, ZNF770, SPTLC2, PPTC7, ECH1,
SGPP1, CCDC6, ACE, ARID5B, HNRNPA1, ARSK, COPS3, SCAMP3, APEX1, DDOST, CTSZ, PXDN, TMEM59, ANTXR2, RAD23B, CIP2A, RAB10, FOXRED2, YLPM1, BTRC, CCNH, ZNF805, PSMB2, PPP4R3B, EXOC4,
MBD2, SNX3, ARHGEF7, RNF25, TRAM1, H4C14, CPSF6, UBQLN2, UBE2Z, AAGAB, VPS39, RGL2, HSP90B1, GNAS, IGFBP2, TRIP11, PTPRJ, RNF213, LTN1, MED13, KLF11, XPNPEP3, PRELID3B, MYOF, PABIR2,
PROSER3, UBR5, MTPN, PTPRG, TCTA, EGR1, NDUFV1, EDN1, CHD4, NBEAL2, PTEN, AIFM1, SETDB1, MARCHF4, GDI1, NAT14, AGFG1, RNF19B, TOMM34, PANK3, RTRAF, SMURF1, ADGRG6, MOCS3, PIP5K1C,
MGAT4B, NIBAN1, SEPTIN9, ALG9, FERMT1, FOSL1, ARRDC4, SIN3B, DHCR24, RPA2, SELENON, WBP4, TUBG1, APEH, SMPD4, PLAU, GIT2, URB2, VAV3, SMIM10L1, GOT2, MAGED2, DIAPH1, USO1, ZNHIT6,
IGFBP3, TMEM167A, RTF2, RNF10, SLC35F6, CPEB2, DKK1, SEC61A1, TBC1D12, RAB3GAP2, KPNB1, DOCK9, FCHSD2, ECPAS, TXNRD1, WIPI1, FA2H, LEPROT, PTPN11, LRCH3, SERINC5, TIMM50, DFFA, ZNF587, RAB12,
CCDC93, CD200R1, BAIAP2L1, CRIM1, EPDR1, EPHB2, PXN, CERT1, LCMT2, CAD, TBC1D25, TXLNA, JARID2, RPL13A, ATP13A2, BAX, DTL, DUSP4, VPS25, LIPH, NCAPH2, PRMT5, ACAD9, REPIN1, ZCCHC8,
SNX17, BZW1, FHOD3, DPH3, PAF1, ITPRIPL2, KIAA1549, ABI1, PPP4R3A, DNAAF5, MCM6, ERGIC1, ACP1, H2BC8, H1-0, SRSF2, MYLIP, CHIC1, PHF1, NISCH, ABCD4, CCT3, YTHDF1, POLE, TUBA4B,
DHX8, DOCK5, SSH1, RASAL2, MSL1, LAMTOR1, ABCB10, KRT18, ZKSCAN2, PHF3, ZC3H3, PI4KA, SRP68, GNS, NHERF1, HCFC1, LANCL1, ELL2, ARFGEF1, SEC24B, CDS2, CDC50A, ANKRD17, PTCH1, EDEM1,
CCNF, MCU, FUBP3, C2CD3, WNK1, PRPF40A, EXOC5, USP15, AMIGO2, MYCBP2, SLC19A2, INTS3, HMGXB3, POU2F1, RPS2, PGS1, NFE2L1, UTY, POLR3A, TNPO2, EXT1, CTNNAL1, DHX15, DNAJA2, NRAS,
LRP12, VPS26B, CHD2, SPRED1, ABCC1, CRNKL1, IREB2, SACK1D, GTF2I, INSR, SUZ12, PFKP, SEC23IP, MYO5B, AJUBA, TMEM87A, P3H3, SECISBP2, PLCG2, WDR75, GTF2B, WDR13, TBL3, TXLNG, SPRYD3,
FBXO3, KDM5B, GPATCH8, PBX3, TSC2, MDC1, ARHGAP21, WDR11, LRP10, DDX1, ZNF700, HDAC1, HEBP1, HNF1B, TRIM56, UBE2J1, CDC27, TSEN34, E2F7, RYBP, LMNB2, TWF1, NDUFA6, TJP1, COX20
